Organism: Candidozyma auris
Source: Gene Ontology annotations
Aspect: biological process
Evidence codes: IEA electronic annotation

Genes annotated directly: acts upstream of or within, IEA (54):
- CJI97_001570
- B9J08_001631
- CJI97_002229
- B9J08_002409
- B9J08_000757
- CJI97_002290
- B9J08_002379
- CJI97_000265
- CJI97_001658
- CJI97_003038
- B9J08_004873
- CJI97_004270
- CJI97_004178
- B9J08_004701
- CJI97_005451
- CJI97_000237
- CJI97_000093
- B9J08_000648
- B9J08_000122
- CJI97_001051
- CJI97_003843
- CJI97_000971
- CJI97_004750
- HSP60 (chaperone ATPase HSP60)
- CJI97_004579
- CJI97_005075
- CJI97_000650
- B9J08_000251
- B9J08_002099
- CJI97_004883
- CJI97_000758
- CJI97_005002
- CJI97_002628
- CJI97_004401
- B9J08_002142
- CJI97_001335
- CJI97_003387
- CJI97_001143
- CJI97_001984
- B9J08_001309
- CJI97_001953
- CJI97_001295
- CJI97_005387
- CJI97_001639
- B9J08_000088
- B9J08_005303
- CJI97_001276
- CJI97_001470
- CJI97_005365
- CJI97_001924
- CJI97_003725
- CJI97_005043
- B9J08_005368
- B9J08_004569

Further genes annotated to more specific terms (2):
CJI97_004032, HSP104

GO term: protein folding
The process of assisting in the covalent and noncovalent assembly of single chain polypeptides or multisubunit complexes into the correct tertiary structure.
Identifier: GO:0006457
Parent terms: is a cellular process; part of protein maturation
Child terms with annotated genes: protein refolding (2)
